Organism: Homo sapiens
Source: miEAA, NPInter precursor

microRNAs (3):
hsa-mir-148a hsa-mir-148b hsa-mir-24-1

microRNA set: PINK1-AS
